GO term: protein tyrosine kinase collagen receptor activity
Species: Danio rerio
Database: Gene Ontology annotations
Description: Combining with collagen and transmitting the signal from one side of the membrane to the other to initiate a change in cell activity by catalysis of the reaction: ATP + a protein-L-tyrosine = ADP + a protein-L-tyrosine phosphate.
Identifier: GO:0038062
Synonyms: collagen RTK activity
Parent terms: is a transmembrane receptor protein tyrosine kinase activity; is a collagen receptor activity
Aspect: molecular function
Evidence codes: IBA biological aspect of ancestor; IEA electronic annotation

Genes annotated directly (4):
- ddr1 (discoidin domain receptor tyrosine kinase 1): enables, IBA
- ddr2a (discoidin domain receptor tyrosine kinase 2a): enables, IBA; IEA
- ddr2b (discoidin domain receptor tyrosine kinase 2b): enables, IBA; IEA
- ddr2l (discoidin domain receptor family, member 2, like): enables, IEA
